# nuclear cyclin-dependent protein kinase holoenzyme complex

Organism: Drosophila melanogaster
Source: Gene Ontology annotations
Aspect: cellular component
Evidence codes: IDA direct assay

Cyclin-dependent protein kinase (CDK) complex found in the nucleus.

Genes annotated directly (1):
- Cdk12 (Cyclin-dependent kinase 12): part of, IDA PMID:20952539

Further genes annotated to more specific terms (18):
CycC, Tfb5, Cdk7, Cdk8, Ssl1, Tfb4, Cdk9, skd, hay, Tfb1, kto, mrn, CycK, Pk34A, CycT, CycH, Xpd, Mat1

Identifier: GO:0019908
Parent terms: is a cyclin-dependent protein kinase holoenzyme complex; is a nuclear protein-containing complex
Child terms with annotated genes: transcription factor TFIIH holo complex (10); cyclin/CDK positive transcription elongation factor complex (4); CKM complex (5)
